Organism: Bos taurus
Source: Gene Ontology annotations
Aspect: biological process
Evidence codes: IBA biological aspect of ancestor; IEA electronic annotation

Genes annotated directly (1):
- PTRH2 (peptidyl-tRNA hydrolase 2): involved in, IBA

Genes annotated directly: involved in, IEA (6):
ITGA5, NOTCH1, NTRK2, PIK3CA, SNAI2, SRC

GO term: negative regulation of anoikis
Any process that stops, prevents or reduces the frequency, rate or extent of anoikis.
Identifier: GO:2000811
Synonyms: negative regulation of detachment induced cell death; negative regulation of suspension induced apoptosis
Parent terms: is a negative regulation of apoptotic process; is a regulation of anoikis
Regulates: negatively regulates anoikis
